Compounds and their targets, DrugCentral
Organism: Lactococcus lactis subsp. lactis (strain IL1403)

trimethoprim: Dihydrofolate reductase (folA; pIC50 6.35; enzyme)
